Organism: Homo sapiens
Source: DisGeNET, curated associations
Class: Sign or Symptom

Associated genes (9):
- ACHE (acetylcholinesterase (Yt blood group)): score 0.30; CTD; 1 papers
- ADORA2A (adenosine A2a receptor): score 0.30; CTD; 1 papers
- ADRB2 (adrenoceptor beta 2): score 0.30; CTD; 4 papers
- ATP7A (ATPase copper transporting alpha): score 0.30; CTD; 1 papers
- CHRM4 (cholinergic receptor muscarinic 4): score 0.30; CTD; 1 papers
- CYP2D6 (cytochrome P450 family 2 subfamily D member 6 (gene/pseudogene)): score 0.30; CTD; 1 papers
- HTR1A (5-hydroxytryptamine receptor 1A): score 0.30; CTD; 1 papers
- SCN8A (sodium voltage-gated channel alpha subunit 8): score 0.30; CTD; 1 papers
- TRH (thyrotropin releasing hormone): score 0.30; CTD; 2 papers

Disease: Passive Tremor
UMLS: C0234377
